positive regulation of lipid metabolic process (GO:0045834)
Danio rerio, FishEnrichr library GO Biological Process 2018

Set type: genes annotated to a Gene Ontology biological process

Genes (15):
- apoa1a (apolipoprotein A1a)
- apoa1b (apolipoprotein A1b)
- apoa4a (apolipoprotein A4 a)
- apoa4b
- apoea (apolipoprotein Ea)
- apoeb (apolipoprotein Eb)
- crebl2 (cAMP responsive element binding protein like 2)
- gh1 (growth hormone 1)
- pparaa (peroxisome proliferator-activated receptor alpha a)
- pparab (peroxisome proliferator-activated receptor alpha b)
- pparda (peroxisome proliferator-activated receptor delta a)
- ppardb (peroxisome proliferator-activated receptor delta b)
- pparg (peroxisome proliferator-activated receptor gamma)
- si:dkey-7f3
- zgc:162608 (zgc:162608)
